Disease: Lisch epithelial corneal dystrophy
Species: Caenorhabditis elegans
Database: Alliance of Genome Resources disease annotations
Description: An epithelial and subepithelial dystrophy that is characterized by bilateral or unilateral, gray, band-shaped, and feathery opacities that sometimes appeared in whorled patterns and that has material basis in the MCOLN1 gene on Chr. 19.
Identifier: DOID:0060450
Synonyms: band-shaped and whorled microcystic corneal epithelial dystrophy; LECD
Parent terms: is a epithelial and subepithelial dystrophy; is a X-linked dominant disease
Evidence codes: IEA electronic annotation

Associated genes (1):
- cup-5 (Polycystin cation channel PKD1/PKD2 domain-containing protein): implicated via orthology, IEA based on MCOLN1 (Hsa)
